5'-3' DNA/RNA helicase activity
Gallus gallus, Gene Ontology annotations

Unwinding of a DNA/RNA duplex in the 5' to 3' direction, driven by ATP hydrolysis.

Identifier: GO:0033678
Synonyms: 5' to 3' DNA/RNA helicase activity; ATP-dependent 5' to 3' DNA/RNA helicase activity; ATP-dependent 5'-3' DNA/RNA helicase activity
Parent terms: is a DNA/RNA helicase activity
Aspect: molecular function
Evidence codes: IEA electronic annotation

Genes annotated directly (3):
- SETX (senataxin): enables, IEA
- PIF1 (PIF1 5'-to-3' DNA helicase): enables, IEA
- UPF1 (UPF1, RNA helicase and ATPase): enables, IEA
